Organism: Homo sapiens
Source: Rat Genome Database disease ontology annotations
Evidence codes: IAGP association of genotype and phenotype

Genes annotated directly (1):
- HARS1 (histidyl-tRNA synthetase 1): IAGP from ClinVar; IAGP from OMIM; IAGP from ClinVar PMID:25741868; 1 more

Disease: Charcot-Marie-Tooth disease, axonal type 2W
A Charcot-Marie-Tooth disease type 2 that has material basis in heterozygous mutation in the HARS gene on chromosome 5q31.
Identifier: DOID:0110162
Synonyms: AUTOSOMAL DOMINANT CHARCOT-MARIE-TOOTH DISEASE TYPE 2W; CHARCOT-MARIE-TOOTH DISEASE, AXONAL, AUTOSOMAL DOMINANT, TYPE 2W; Charcot-Marie-Tooth disease type 2W; Charcot-Marie-Tooth neuropathy, type 2W; CMT2W
Parent terms: is a Charcot-Marie-Tooth disease type 2; is a autosomal dominant disease
